Organism: Homo sapiens
Source: Enrichr library PFOCR Pathways 2023
Set type: genes read from a pathway figure of a published paper
Resource: https://pfocr.wikipathways.org/

Genes (9):
IRF3, TRAF6, TBK1, IRF7, TLR7, IRAK1, MYD88, TLR9, IRF5

Gene list: PMC2386920 F7
Study: PMC2386920
